negative regulation of signal transduction by p53 class mediator
Bos taurus, Gene Ontology annotations

Any process that stops, prevents or reduces the frequency, rate or extent of signal transduction by p53 class mediator.

Identifier: GO:1901797
Synonyms: down regulation of signal transduction by p53 class mediator; down-regulation of signal transduction by p53 class mediator; downregulation of signal transduction by p53 class mediator
Parent terms: is a regulation of signal transduction by p53 class mediator; is a negative regulation of intracellular signal transduction
Regulates: negatively regulates signal transduction by p53 class mediator
Child terms with annotated genes: negative regulation of DNA damage response, signal transduction by p53 class mediator (10); negative regulation of intrinsic apoptotic signaling pathway by p53 class mediator (9)
Aspect: biological process
Evidence codes: IEA electronic annotation; ISS sequence or structural similarity

Genes annotated directly (1):
- RNF34 (ring finger protein 34): involved in, IEA; ISS

Genes annotated directly: involved in, IEA (8):
- AARS1 (alanyl-tRNA synthetase 1)
- TAF3 (TATA-box binding protein associated factor 3)
- NOP53 (NOP53 ribosome biogenesis factor)
- HAPSTR1 (HUWE1 associated protein modifying stress responses)
- MLXIPL (MLX interacting protein like)
- SIRT1 (sirtuin 1)
- MDM4 (MDM4 regulator of p53)
- MDM2 (MDM2 proto-oncogene)

Further genes annotated to more specific terms (11):
- ATAD5 (ATPase family AAA domain containing 5)
- CD44 (CD44 molecule)
- CD74 (CD74 molecule)
- KDM1A (lysine demethylase 1A)
- MARCHF7 (membrane associated ring-CH-type finger 7)
- PPEF1 (protein phosphatase with EF-hand domain 1)
- PSMD10 (proteasome 26S subunit, non-ATPase 10)
- SNAI1 (snail family transcriptional repressor 1)
- SNAI2 (snail family transcriptional repressor 2)
- TWIST1 (twist family bHLH transcription factor 1)
- ZNF385A (zinc finger protein 385A)
